Gene class: Elevated expression in choroid plexus epithelial cell (brain cell type) (part 1 of 2)
Species: Homo sapiens
Database: Human Protein Atlas

Genes (784):
- AADACL2: (cell type enhanced, 1.9 nCPM)
- AADACL4: (cell type enhanced, 1.2 nCPM)
- ABCA4: (cell type enriched, 578.6 nCPM)
- ABRAXAS1: (cell type enriched, 109.0 nCPM)
- ACACB: (cell type enhanced, 258.0 nCPM)
- ACE2: (cell type enhanced, 4.3 nCPM)
- ACER1: (cell type enhanced, 6.5 nCPM)
- ACOT11: (cell type enhanced, 415.1 nCPM)
- ACOX2 (acyl-CoA oxidase 2): (cell type enhanced, 24.4 nCPM)
- ACSS1: (cell type enhanced, 216.4 nCPM)
- ACSS3: (group enriched, 143.4 nCPM)
- ACTR3C: (cell type enhanced, 112.8 nCPM)
- ADAMTS6: (cell type enhanced, 256.9 nCPM)
- ADAMTS7 (ADAM metallopeptidase with thrombospondin type 1 motif 7): (group enriched, 8.2 nCPM)
- ADAMTSL4: (cell type enhanced, 12.5 nCPM)
- ADAMTSL5: (group enriched, 12.9 nCPM)
- ADGRA3: (cell type enhanced, 445.8 nCPM)
- ADGRV1: (group enriched, 1103.6 nCPM)
- ADPRH: (cell type enhanced, 7.2 nCPM)
- ADRA2B: (cell type enhanced, 2.1 nCPM)
- ADTRP: (cell type enhanced, 111.0 nCPM)
- AGRP: (cell type enhanced, 1.4 nCPM)
- AGTRAP: (cell type enhanced, 27.2 nCPM)
- AHCYL2: (cell type enriched, 2527.4 nCPM)
- AIFM3: (cell type enhanced, 13.1 nCPM)
- AIM2: (cell type enriched, 153.5 nCPM)
- AKAP13: (cell type enhanced, 1186.6 nCPM)
- AKAP14 (A-kinase anchoring protein 14): (group enriched, 39.6 nCPM)
- AKAP3: (cell type enhanced, 8.1 nCPM)
- AKR1C8: (cell type enriched, 42.7 nCPM)
- AKR7A3: (cell type enhanced, 10.2 nCPM)
- ALDH1A3: (cell type enhanced, 27.0 nCPM)
- ALDH3A1: (group enriched, 10.1 nCPM)
- ALDH3B1: (cell type enhanced, 7.4 nCPM)
- ALDH4A1: (cell type enhanced, 46.6 nCPM)
- ALPK3: (cell type enhanced, 77.2 nCPM)
- AMMECR1: (cell type enhanced, 1003.4 nCPM)
- ANKK1: (cell type enhanced, 6.5 nCPM)
- ANXA4: (cell type enhanced, 396.1 nCPM)
- APOBEC2: (cell type enhanced, 10.3 nCPM)
- APOLD1 (apolipoprotein L domain containing 1): (cell type enhanced, 166.9 nCPM)
- APOLTP: (cell type enhanced, 24.2 nCPM)
- AQP1 (aquaporin 1 (Colton blood group)): (group enriched, 82.5 nCPM)
- ARHGAP4: (group enriched, 20.8 nCPM)
- ARHGAP8: (cell type enriched, 82.2 nCPM)
- ARHGEF26: (group enriched, 261.6 nCPM)
- ARHGEF3: (cell type enhanced, 646.4 nCPM)
- ARHGEF35: (cell type enhanced, 3.5 nCPM)
- ARHGEF5: (cell type enhanced, 4.3 nCPM)
- ARL13B: (cell type enhanced, 331.2 nCPM)
- ARMC3: (group enriched, 742.3 nCPM)
- ARSG: (cell type enhanced, 194.2 nCPM)
- ART3 (ADP-ribosyltransferase 3 (inactive)): (cell type enhanced, 78.3 nCPM)
- ATG16L1: (cell type enhanced, 135.5 nCPM)
- ATP13A4: (group enriched, 353.9 nCPM)
- ATP13A5: (cell type enhanced, 225.2 nCPM)
- ATP2B3: (cell type enhanced, 159.2 nCPM)
- ATP4B: (group enriched, 11.8 nCPM)
- ATP6V0A4: (cell type enhanced, 10.8 nCPM)
- AZGP1: (group enriched, 3.1 nCPM)
- BANF2: (cell type enhanced, 2.4 nCPM)
- BARX2: (cell type enhanced, 94.6 nCPM)
- BATF3 (basic leucine zipper ATF-like transcription factor 3): (cell type enhanced, 23.1 nCPM)
- BCL2L1: (cell type enhanced, 299.6 nCPM)
- BEST4 (bestrophin 4): (cell type enhanced, 27.9 nCPM)
- BHMT2 (betaine--homocysteine S-methyltransferase 2): (cell type enhanced, 54.3 nCPM)
- BMP4: (cell type enhanced, 19.4 nCPM)
- BMP7: (cell type enhanced, 133.8 nCPM)
- BPIFB4 (BPI fold containing family B member 4): (cell type enhanced, 1.0 nCPM)
- BRCA2: (cell type enhanced, 9.4 nCPM)
- BRD10: (cell type enriched, 1292.1 nCPM)
- BTBD19: (cell type enhanced, 30.7 nCPM)
- BTC: (cell type enhanced, 45.8 nCPM)
- BTG4: (group enriched, 17.4 nCPM)
- BTN2A2: (cell type enhanced, 20.9 nCPM)
- BUB1B: (cell type enriched, 43.2 nCPM)
- C10orf67: (cell type enhanced, 54.8 nCPM)
- C11orf16: (group enriched, 31.3 nCPM)
- C11orf52: (cell type enhanced, 9.1 nCPM)
- C12orf56: (cell type enriched, 209.9 nCPM)
- C14orf180: (cell type enriched, 99.9 nCPM)
- C19orf18: (cell type enhanced, 46.5 nCPM)
- C1QTNF5: (cell type enriched, 372.7 nCPM)
- C1QTNF9: (cell type enhanced, 2.4 nCPM)
- C5AR1: (group enriched, 147.9 nCPM)
- C5orf46: (group enriched, 5.4 nCPM)
- C6orf118: (group enriched, 135.4 nCPM)
- C6orf58: (cell type enhanced, 12.0 nCPM)
- CA12: (cell type enhanced, 419.9 nCPM)
- CA14: (cell type enhanced, 10.7 nCPM)
- CA2 (carbonic anhydrase 2): (cell type enhanced, 468.9 nCPM)
- CAB39L: (cell type enhanced, 466.9 nCPM)
- CALHM4: (cell type enhanced, 1.6 nCPM)
- CALML4: (cell type enhanced, 33.5 nCPM)
- CAPSL: (group enriched, 60.5 nCPM)
- CASP7: (group enriched, 15.4 nCPM)
- CATIP: (group enriched, 25.4 nCPM)
- CBR1: (cell type enhanced, 154.6 nCPM)
- CBX5: (cell type enriched, 557.6 nCPM)
- CCDC13: (group enriched, 19.4 nCPM)
- CCDC160: (cell type enhanced, 16.8 nCPM)
- CCDC170: (group enriched, 159.3 nCPM)
- CCDC175 (coiled-coil domain containing 175): (group enriched, 71.2 nCPM)
- CCDC178: (cell type enhanced, 49.5 nCPM)
- CCDC187: (group enriched, 6.2 nCPM)
- CCDC27: (cell type enhanced, 1.5 nCPM)
- CCDC30: (group enriched, 555.3 nCPM)
- CCDC40: (group enriched, 181.2 nCPM)
- CCDC51: (cell type enhanced, 18.9 nCPM)
- CCDC60: (group enriched, 215.4 nCPM)
- CCDC9B: (cell type enhanced, 16.4 nCPM)
- CCND1: (group enriched, 24.6 nCPM)
- CCNO: (group enriched, 66.5 nCPM)
- CDC20B: (group enriched, 7.3 nCPM)
- CDC42BPG: (group enriched, 5.5 nCPM)
- CDC42EP3: (cell type enhanced, 100.7 nCPM)
- CDCA7: (cell type enhanced, 35.7 nCPM)
- CDCA7L: (cell type enhanced, 32.3 nCPM)
- CDCP1 (CUB domain containing protein 1): (cell type enhanced, 41.8 nCPM)
- CDH1: (group enriched, 52.1 nCPM)
- CDH3: (cell type enriched, 123.0 nCPM)
- CDHR5: (cell type enriched, 9.3 nCPM)
- CDKN1A (cyclin dependent kinase inhibitor 1A): (group enriched, 57.6 nCPM)
- CDKN2A: (group enriched, 63.1 nCPM)
- CDKN2B: (cell type enhanced, 11.5 nCPM)
- CERKL: (group enriched, 59.6 nCPM)
- CFAP107: (group enriched, 90.7 nCPM)
- CFAP126: (group enriched, 22.4 nCPM)
- CFAP161 (cilia and flagella associated protein 161): (cell type enhanced, 388.7 nCPM)
- CFAP210: (group enriched, 151.9 nCPM)
- CFAP276: (group enriched, 48.8 nCPM)
- CFAP300: (group enriched, 64.8 nCPM)
- CFAP43: (group enriched, 805.7 nCPM)
- CFAP44: (group enriched, 526.2 nCPM)
- CFAP53: (group enriched, 50.0 nCPM)
- CFAP54: (group enriched, 1391.7 nCPM)
- CFAP57: (group enriched, 42.1 nCPM)
- CFAP61: (group enriched, 246.0 nCPM)
- CFAP69: (group enriched, 286.4 nCPM)
- CFAP70: (group enriched, 423.7 nCPM)
- CFAP77: (group enriched, 96.7 nCPM)
- CFAP91: (group enriched, 2.3 nCPM)
- CFAP95: (group enriched, 97.8 nCPM)
- CFAP96: (group enriched, 384.3 nCPM)
- CFAP99: (group enriched, 18.0 nCPM)
- CGNL1 (cingulin like 1): (cell type enhanced, 208.3 nCPM)
- CHD9NB: (group enriched, 91.0 nCPM)
- CHMP4C: (group enriched, 4.3 nCPM)
- CHST4: (cell type enhanced, 5.6 nCPM)
- CIMAP3: (group enriched, 76.6 nCPM)
- CIMIP2C (ciliary microtubule inner protein 2C): (group enriched, 9.2 nCPM)
- CIMIP6: (group enriched, 149.0 nCPM)
- CKMT2: (cell type enhanced, 117.5 nCPM)
- CLCNKA: (group enriched, 22.2 nCPM)
- CLCNKB: (cell type enhanced, 2.4 nCPM)
- CLDN1: (cell type enhanced, 97.5 nCPM)
- CLDN16: (cell type enhanced, 64.3 nCPM)
- CLDN19: (cell type enriched, 4.3 nCPM)
- CLDN2: (cell type enriched, 70.9 nCPM)
- CLDN3: (group enriched, 27.3 nCPM)
- CLDN4: (cell type enhanced, 16.5 nCPM)
- CLIC6 (CLIC family member 6): (cell type enriched, 1750.1 nCPM)
- CLTRN: (cell type enriched, 27.5 nCPM)
- CLXN: (group enriched, 103.8 nCPM)
- CLYBL: (cell type enhanced, 486.4 nCPM)
- CMKLR2: (cell type enriched, 153.6 nCPM)
- CNBD1: (cell type enhanced, 23.4 nCPM)
- CNGA3: (cell type enhanced, 10.8 nCPM)
- CNGB3: (cell type enhanced, 29.3 nCPM)
- CNKSR3: (cell type enhanced, 2.0 nCPM)
- COBLL1: (group enriched, 871.4 nCPM)
- COL10A1: (cell type enhanced, 100.5 nCPM)
- COL4A3: (cell type enhanced, 475.0 nCPM)
- COL4A4: (cell type enhanced, 194.3 nCPM)
- COL5A3 (collagen type V alpha 3 chain): (cell type enhanced, 165.2 nCPM)
- COL8A2: (group enriched, 22.7 nCPM)
- COL9A1: (group enriched, 530.5 nCPM)
- COL9A3: (group enriched, 44.7 nCPM)
- COMTD1: (cell type enhanced, 38.2 nCPM)
- COPZ2: (group enriched, 7.7 nCPM)
- CP: (group enriched, 361.5 nCPM)
- CPVL: (cell type enhanced, 126.1 nCPM)
- CPXM2: (cell type enriched, 226.8 nCPM)
- CRB3: (cell type enhanced, 1.1 nCPM)
- CREB3L2: (cell type enhanced, 246.4 nCPM)
- CRHR2: (cell type enriched, 100.8 nCPM)
- CRPPA: (cell type enriched, 1374.2 nCPM)
- CRX: (group enriched, 3.6 nCPM)
- CRYBG1: (group enriched, 592.1 nCPM)
- CRYZ: (cell type enhanced, 77.0 nCPM)
- CST6: (cell type enhanced, 1.6 nCPM)
- CUX2: (cell type enhanced, 984.0 nCPM)
- CYP11A1: (cell type enhanced, 13.8 nCPM)
- CYP27A1: (cell type enhanced, 168.2 nCPM)
- CYP39A1: (cell type enhanced, 33.2 nCPM)
- CYS1 (cystin 1): (cell type enhanced, 46.8 nCPM)
- DAND5 (DAN domain BMP antagonist family member 5): (cell type enhanced, 4.2 nCPM)
- DAP: (cell type enhanced, 177.9 nCPM)
- DAW1: (group enriched, 138.1 nCPM)
- DCDC1 (doublecortin domain containing 1): (group enriched, 630.8 nCPM)
- DCDC2: (group enriched, 384.7 nCPM)
- DCDC2C: (cell type enhanced, 46.7 nCPM)
- DDR2: (cell type enhanced, 472.9 nCPM)
- DENND2A: (cell type enhanced, 377.7 nCPM)
- DEUP1: (cell type enhanced, 30.5 nCPM)
- DHRS3: (group enriched, 102.1 nCPM)
- DISP1: (cell type enhanced, 544.3 nCPM)
- DLEC1: (group enriched, 76.9 nCPM)
- DMRT1: (group enriched, 3.1 nCPM)
- DMRT3: (group enriched, 12.6 nCPM)
- DMRTA1 (DMRT like family A1): (cell type enhanced, 11.4 nCPM)
- DNAAF8: (group enriched, 17.0 nCPM)
- DNAH11: (group enriched, 1068.8 nCPM)
- DNAH12: (group enriched, 367.3 nCPM)
- DNAH5: (group enriched, 199.8 nCPM)
- DNAH6: (group enriched, 779.6 nCPM)
- DNAH7: (group enriched, 912.2 nCPM)
- DNAI1: (group enriched, 228.9 nCPM)
- DNAI3 (dynein axonemal intermediate chain 3): (group enriched, 143.1 nCPM)
- DNAI4: (group enriched, 433.6 nCPM)
- DNAI7: (group enriched, 317.6 nCPM)
- DNAJB13: (group enriched, 40.5 nCPM)
- DNALI1: (group enriched, 70.6 nCPM)
- DOCK5: (cell type enhanced, 920.8 nCPM)
- DOCK8: (group enriched, 1065.3 nCPM)
- DOK7: (cell type enhanced, 37.5 nCPM)
- DRC1: (group enriched, 151.4 nCPM)
- DRC10: (cell type enhanced, 30.5 nCPM)
- DRD4 (dopamine receptor D4): (cell type enhanced, 14.4 nCPM)
- DSG2: (cell type enriched, 54.3 nCPM)
- DSP: (group enriched, 20.6 nCPM)
- DYNC2I2: (cell type enhanced, 37.9 nCPM)
- DYNLT4: (group enriched, 39.5 nCPM)
- ECHDC3: (cell type enhanced, 13.2 nCPM)
- ECRG4: (group enriched, 314.7 nCPM)
- EEF1B2: (cell type enhanced, 204.7 nCPM)
- EFCAB6: (group enriched, 239.0 nCPM)
- EFEMP1: (group enriched, 309.3 nCPM)
- EFHC1: (group enriched, 353.8 nCPM)
- EFHC2: (group enriched, 323.0 nCPM)
- EHHADH: (cell type enhanced, 42.8 nCPM)
- ELL3: (cell type enriched, 10.8 nCPM)
- ENPP2 (ectonucleotide pyrophosphatase/phosphodiesterase 2): (cell type enhanced, 1864.0 nCPM)
- ENSG00000250644: (cell type enhanced, 1.5 nCPM)
- ENSG00000285585: (cell type enhanced, 17.9 nCPM)
- EPB41L4A: (cell type enhanced, 432.7 nCPM)
- EPCIP: (group enriched, 104.6 nCPM)
- EPN3: (cell type enhanced, 6.2 nCPM)
- ERBB2: (group enriched, 15.4 nCPM)
- ERICH2: (cell type enhanced, 33.1 nCPM)
- ESRP2: (cell type enriched, 2.3 nCPM)
- ESRRB (estrogen related receptor beta): (group enriched, 61.0 nCPM)
- ETNK2: (cell type enhanced, 23.4 nCPM)
- EVC2: (group enriched, 15.4 nCPM)
- EVPL: (group enriched, 2.6 nCPM)
- EXPH5: (cell type enhanced, 159.6 nCPM)
- EYA1: (group enriched, 539.4 nCPM)
- EYA4: (cell type enhanced, 414.3 nCPM)
- EZR: (group enriched, 490.9 nCPM)
- F2RL1: (cell type enhanced, 6.0 nCPM)
- F5: (cell type enriched, 358.5 nCPM)
- FABP2 (fatty acid binding protein 2): (cell type enriched, 8.2 nCPM)
- FABP4: (cell type enhanced, 21.2 nCPM)
- FABP5: (cell type enhanced, 142.8 nCPM)
- FAM117A: (cell type enhanced, 141.1 nCPM)
- FAM151A: (cell type enhanced, 16.8 nCPM)
- FAM227A: (group enriched, 162.7 nCPM)
- FAM3B: (cell type enhanced, 3.8 nCPM)
- FAM81B: (group enriched, 187.0 nCPM)
- FANK1 (fibronectin type III and ankyrin repeat domains 1): (group enriched, 295.4 nCPM)
- FAT1: (cell type enhanced, 432.8 nCPM)
- FBLN1: (group enriched, 514.9 nCPM)
- FBP2: (cell type enriched, 170.6 nCPM)
- FGF2: (cell type enhanced, 151.3 nCPM)
- FGF7: (cell type enhanced, 6.3 nCPM)
- FGFR2: (group enriched, 1305.0 nCPM)
- FHIP1A: (cell type enriched, 863.0 nCPM)
- FLVCR2: (group enriched, 113.7 nCPM)
- FMO1: (group enriched, 5.1 nCPM)
- FOLR1: (group enriched, 156.2 nCPM)
- FOXN4: (cell type enhanced, 2.2 nCPM)
- FOXO1: (cell type enhanced, 402.2 nCPM)
- FRK: (group enriched, 405.1 nCPM)
- FSCB: (cell type enriched, 1.4 nCPM)
- FSTL1: (group enriched, 176.0 nCPM)
- FUOM: (cell type enhanced, 9.7 nCPM)
- FXYD1: (cell type enhanced, 106.5 nCPM)
- FXYD3: (cell type enhanced, 14.1 nCPM)
- FYB2: (cell type enriched, 702.3 nCPM)
- FZD2: (cell type enhanced, 14.4 nCPM)
- FZD5: (cell type enhanced, 9.2 nCPM)
- FZD8: (cell type enhanced, 23.1 nCPM)
- GALNT10: (cell type enhanced, 305.3 nCPM)
- GALNT11: (cell type enhanced, 876.7 nCPM)
- GALNT5: (group enriched, 69.9 nCPM)
- GAS1 (growth arrest specific 1): (cell type enhanced, 16.6 nCPM)
- GCNT2: (cell type enhanced, 310.9 nCPM)
- GDF15: (cell type enhanced, 9.7 nCPM)
- GDPD4: (cell type enhanced, 3.6 nCPM)
- GEM: (group enriched, 106.5 nCPM)
- GEN1: (cell type enhanced, 193.4 nCPM)
- GLB1L2: (cell type enhanced, 18.5 nCPM)
- GLIS3: (group enriched, 1289.9 nCPM)
- GMNC: (group enriched, 134.1 nCPM)
- GNA14: (cell type enhanced, 281.8 nCPM)
- GPA33: (cell type enriched, 21.7 nCPM)
- GPNMB: (group enriched, 40.6 nCPM)
- GPR143: (cell type enhanced, 23.4 nCPM)
- GPR155: (cell type enhanced, 730.7 nCPM)
- GPR157: (cell type enriched, 75.1 nCPM)
- GPR63 (G protein-coupled receptor 63): (cell type enhanced, 148.2 nCPM)
- GPR87: (cell type enhanced, 9.1 nCPM)
- GPRC5D: (cell type enhanced, 2.4 nCPM)
- GPT: (group enriched, 14.1 nCPM)
- GPX3: (group enriched, 226.3 nCPM)
- GPX8: (cell type enhanced, 12.5 nCPM)
- GRAMD1B: (cell type enhanced, 771.7 nCPM)
- GRB7: (group enriched, 10.0 nCPM)
- GRM8: (cell type enhanced, 4988.7 nCPM)
- GRTP1: (cell type enhanced, 27.0 nCPM)
- GSDMD (gasdermin D): (group enriched, 12.3 nCPM)
- GSTA3: (group enriched, 5.8 nCPM)
- GSTM1: (cell type enhanced, 1.0 nCPM)
- GSTM3: (cell type enhanced, 155.4 nCPM)
- GSTM5 (glutathione S-transferase mu 5): (group enriched, 20.6 nCPM)
- GSTP1: (cell type enhanced, 256.0 nCPM)
- GUCY2C: (cell type enriched, 50.8 nCPM)
- GULP1: (cell type enhanced, 1386.4 nCPM)
- H2AC8: (group enriched, 2.9 nCPM)
- H3C10: (group enriched, 2.8 nCPM)
- H3C6: (cell type enhanced, 2.3 nCPM)
- H4C8: (cell type enhanced, 14.2 nCPM)
- HDAC9: (cell type enhanced, 3812.7 nCPM)
- HELT: (cell type enriched, 1.5 nCPM)
- HGD (homogentisate 1,2-dioxygenase): (cell type enhanced, 7.1 nCPM)
- HNF4A: (cell type enriched, 43.2 nCPM)
- HOGA1: (cell type enhanced, 51.0 nCPM)
- HOMER2: (cell type enhanced, 290.2 nCPM)
- HPD (4-hydroxyphenylpyruvate dioxygenase): (cell type enriched, 130.4 nCPM)
- HPGD: (group enriched, 85.5 nCPM)
- HS3ST3A1 (heparan sulfate-glucosamine 3-sulfotransferase 3A1): (cell type enriched, 137.5 nCPM)
- HSD17B14: (cell type enhanced, 107.5 nCPM)
- HSD17B8: (cell type enhanced, 10.0 nCPM)
- HTR2C: (cell type enriched, 14796.7 nCPM)
- HVCN1: (cell type enriched, 264.6 nCPM)
- HYDIN: (group enriched, 500.8 nCPM)
- IER3: (group enriched, 28.8 nCPM)
- IFTAP: (cell type enhanced, 197.3 nCPM)
- IGFBP7: (group enriched, 1798.7 nCPM)
- IGFN1: (cell type enhanced, 12.0 nCPM)
- IGLL1: (cell type enhanced, 3.1 nCPM)
- IHO1 (interactor of HORMAD1 1): (cell type enhanced, 55.2 nCPM)
- IL16: (cell type enhanced, 187.5 nCPM)
- IL17RD: (cell type enhanced, 85.5 nCPM)
- IL20RA: (cell type enhanced, 22.5 nCPM)
- IL6: (group enriched, 2.1 nCPM)
- INMT: (cell type enhanced, 20.7 nCPM)
- INPP5K: (cell type enhanced, 50.0 nCPM)
- INSC: (group enriched, 19.0 nCPM)
- IP6K3: (cell type enhanced, 7.7 nCPM)
- IQCH: (group enriched, 134.5 nCPM)
- IQUB (IQ motif and ubiquitin domain containing): (group enriched, 93.1 nCPM)
- ISYNA1: (group enriched, 189.4 nCPM)
- ITGB8: (cell type enhanced, 459.9 nCPM)
- ITPKB: (cell type enhanced, 637.3 nCPM)
- JHY: (cell type enhanced, 161.5 nCPM)
- JPH1: (cell type enhanced, 333.2 nCPM)
- KANK1: (cell type enhanced, 1361.2 nCPM)
- KATNAL2: (cell type enhanced, 271.6 nCPM)
- KCNA5 (potassium voltage-gated channel subfamily A member 5): (cell type enhanced, 14.0 nCPM)
- KCNE1: (group enriched, 125.2 nCPM)
- KCNJ13: (cell type enriched, 238.7 nCPM)
- KCNK13: (group enriched, 190.5 nCPM)
- KCNU1: (cell type enhanced, 4.5 nCPM)
- KCTD2: (cell type enhanced, 148.6 nCPM)
- KIF12: (cell type enhanced, 12.2 nCPM)
- KIF23: (cell type enhanced, 14.2 nCPM)
- KIF27: (group enriched, 281.1 nCPM)
- KL: (cell type enriched, 218.8 nCPM)
- KLHDC7A: (cell type enriched, 9.2 nCPM)
- KLHL31: (cell type enhanced, 4.0 nCPM)
- KLK11: (cell type enriched, 39.9 nCPM)
- KLK12 (kallikrein related peptidase 12): (cell type enriched, 6.6 nCPM)
- KRT18: (group enriched, 11.4 nCPM)
- KRT5: (cell type enriched, 14.2 nCPM)
- KRT8: (cell type enhanced, 8.5 nCPM)
- KRTAP10-4: (cell type enhanced, 2.7 nCPM)
- KRTDAP: (cell type enhanced, 1.7 nCPM)
- LAMB1: (cell type enhanced, 324.0 nCPM)
- LARGE2: (cell type enriched, 28.6 nCPM)
- LCA5: (cell type enhanced, 250.0 nCPM)
- LCN12 (lipocalin 12): (cell type enhanced, 24.7 nCPM)
- LEKR1: (group enriched, 146.3 nCPM)
